Disease: oculocutaneous albinism type IB
Species: Xenopus laevis
Database: Alliance of Genome Resources disease annotations
Description: An oculocutaneous albinism that has material basis in an autosomal recessive hypomorphic mutation of TYR on chromosome 11q14.3 with retention of some residual protein activity.
Identifier: DOID:0070095
Synonyms: albinism, yellow mutant type; OCA1B; oculocutaneous albinism type 1B; yellow albinism
Parent terms: is a digenic disease; is a Oculocutaneous Albinism Type I, Temperature-Sensitive
Evidence codes: IEA electronic annotation

Associated genes (2):
- tyr.L (tyrosinase L homeolog): implicated via orthology, IEA based on TYR (Hsa)
- tyr.S (tyrosinase S homeolog): implicated via orthology, IEA based on TYR (Hsa)
